Organism: Mus musculus
Source: MouseCyc, ConsensusPathDB

Genes (1):
- Hdc (histidine decarboxylase)

Pathway: histamine biosynthesis
